PIP5K1A (phosphatidylinositol-4-phosphate 5-kinase type 1 alpha)
Homo sapiens, KEA3, Cheng.PPI library

Content: binding partners compiled by Cheng and colleagues

Interacting proteins (11):
- ARF1 (ARF GTPase 1)
- ARF5 (ARF GTPase 5)
- ARF6 (ARF GTPase 6)
- ARL14 (ARF like GTPase 14)
- BTK (Bruton tyrosine kinase)
- CADPS (calcium dependent secretion activator)
- CASP3 (caspase 3)
- PIP5KL1 (phosphatidylinositol-4-phosphate 5-kinase like 1)
- PLD1 (phospholipase D1)
- PLD2 (phospholipase D2)
- TEC (tec protein tyrosine kinase)
